meningocele
Caenorhabditis elegans, Alliance of Genome Resources disease annotations

A spina bifida that is characterized by herniation of the meninges between the vertebrae.

Identifier: DOID:1088
Synonyms: Acquired Meningocele; acquired meningoceles; herniation of meninges; Meningeal Herniation; meningeal herniations; Meninges Herniation
Parent terms: is a spina bifida; is a enterocele
Child terms with annotated genes: caudal regression syndrome (2); lateral meningocele syndrome (1)
Evidence codes: IEA electronic annotation

Associated genes (1):
- mks-3 (Meckelin): implicated via orthology, IEA based on tmem67 (Dre)

Further genes annotated to more specific terms (3):
- zfp-2 (Zinc finger protein zfp-2)
- vang-1 (Vang-like protein)
- lin-12 (lin-12/Notch intracellular domain)
